# PTTG1 (PTTG1 regulator of sister chromatid separation, securin)

Organism: Homo sapiens
Source: TFLink, small-scale evidence

Targets (15):
- S100A4 (S100 calcium binding protein A4): inferred by curator [TRRUST]; PMID 29087512, 19351864
- DOCK1 (dedicator of cytokinesis 1): inferred by curator [TRRUST]; PMID 22081074, 29087512
- VEGFA (vascular endothelial growth factor A): inferred by curator [TRRUST]; PMID 16926250, 29087512, 12213878
- RAC1 (Rac family small GTPase 1): inferred by curator [TRRUST]; PMID 22081074, 29087512
- ID3 (inhibitor of DNA binding 3): inferred by curator [TRRUST]; PMID 16926250, 29087512
- PTTG1IP (PTTG1 interacting protein): inferred by curator [TRRUST]; PMID 29087512, 15886233
- MYC (MYC proto-oncogene, bHLH transcription factor): inferred by curator [TRRUST]; PMID 11115508, 22475756, 29087512
- TIMP2 (TIMP metallopeptidase inhibitor 2): inferred by curator [TRRUST]; PMID 29087512, 19351864
- CDK1 (cyclin dependent kinase 1): inferred by curator [TRRUST]; PMID 22475756, 29087512
- KDR (kinase insert domain receptor): inferred by curator [TRRUST]; PMID 16926250, 29087512
- RHOA (ras homolog family member A): inferred by curator [TRRUST]; PMID 22081074, 29087512
- CCNB1 (cyclin B1): inferred by curator [TRRUST]; PMID 22475756, 29087512
- LGALS1 (galectin 1): inferred by curator [TRRUST]; PMID 29087512, 19351864
- CDC42 (cell division cycle 42): inferred by curator [TRRUST]; PMID 22081074, 29087512
- FGF2 (fibroblast growth factor 2): inferred by curator [TRRUST]; PMID 29087512, 12213878
